GO term: tRNA wobble base 5-methoxycarbonylmethyl-2-thiouridinylation
Species: Arabidopsis thaliana
Database: Gene Ontology annotations
Description: The process whereby a wobble base uridine residue in a tRNA is modified to 5-methoxycarbonylmethyl-2-thiouridine.
Identifier: GO:0002926
Synonyms: mcm5 modification; mcm5s2U34 biosynthesis; tRNA wobble base 5-methoxycarbonylmethyl-2-thiouridine biosynthesis
Parent terms: is a tRNA wobble uridine modification
Aspect: biological process
Evidence codes: IBA biological aspect of ancestor

Genes annotated directly (2):
- ABO1 (IKI3 family protein): involved in, IBA
- ELO3 (radical SAM domain-containing protein / GCN5-related N-acetyltransferase (GNAT) family protein): involved in, IBA
